# Temple-Baraitser syndrome

Organism: Homo sapiens
Source: GenCC gene-disease validity submissions

Genes (1):
- KCNH1 (potassium voltage-gated channel subfamily H member 1): moderate (autosomal dominant, Ambry Genetics); strong (autosomal dominant, Labcorp Genetics (formerly Invitae)) PMID:25420144 PMID:25915598; supportive (autosomal dominant, Orphanet) PMID:25420144; strong (autosomal dominant, G2P) PMID:25420144 PMID:32956079

Identifier: MONDO:0012735
